Disease: inflammatory bowel disease 25
Species: Xenopus tropicalis
Database: Alliance of Genome Resources disease annotations
Description: An inflammatory bowel disease characterized by autosomal recessive inheritance that has material basis in homozygous mutation in the IL10RB gene on chromosome 21q22.
Identifier: DOID:0110909
Synonyms: autosomal recessive inflammatory bowel disease 25; early onset autosomal recessive inflammatory bowel disease 25; IBD25
Parent terms: is a inflammatory bowel disease; is a autosomal recessive disease
Evidence codes: IEA electronic annotation

Associated genes (1):
- il10rb (interleukin 10 receptor subunit beta): implicated via orthology, IEA based on IL10RB (Hsa)
